# regulation of ubiquinone biosynthetic process

Organism: Xenopus tropicalis
Source: Gene Ontology annotations
Aspect: biological process
Evidence codes: IBA biological aspect of ancestor

Any process that modulates the frequency, rate or extent of ubiquinone biosynthesis. Ubiquinone biosynthesis consists of the chemical reactions and pathways resulting in the formation of ubiquinone, a lipid-soluble electron-transporting coenzyme.

Genes annotated directly (1):
- pptc7 (PTC7 protein phosphatase homolog): involved in, IBA

Identifier: GO:0010795
Parent terms: is a regulation of ketone biosynthetic process
Regulates: regulates ubiquinone biosynthetic process
